TPTE (Homo sapiens): relations recorded in curated interaction databases

TPTE interacts with ABCD3 (BioGRID) [PMID 27432908]; ACSL3 (IntAct/BioGRID) [PMID 27880917]; ADCY9 (IntAct/BioGRID) [PMID 27880917]; ADRB2 (IntAct/BioGRID) [PMID 28298427]; ALDH3A2 (IntAct/BioGRID) [PMID 28330616, 28675297]; AMFR (IntAct/BioGRID) [PMID 28330616, 28675297]; ATP2A1 (BioGRID) [PMID 28675297]; ATP2A2 (IntAct/BioGRID) [PMID 27880917, 28330616]; ATP2B1 (IntAct/BioGRID) [PMID 28330616, 28675297]; ATP6V1H (BioGRID) [PMID 28675297]; BRI3BP (BioGRID) [PMID 27432908]; BZW2 (BioGRID) [PMID 27432908, 28675297]; CAND2 (IntAct/BioGRID) [PMID 27432908, 28330616]; CBARP (IntAct/BioGRID) [PMID 27880917]; CCDC115 (IntAct/BioGRID) [PMID 27880917]; CCDC47 (IntAct/BioGRID) [PMID 27880917]; CDKAL1 (BioGRID) [PMID 28675297]; CKAP4 (IntAct/BioGRID) [PMID 27880917]; CLCC1 (IntAct/BioGRID) [PMID 27880917]; COPB2 (IntAct/BioGRID) [PMID 28330616]; CSE1L (IntAct/BioGRID) [PMID 28330616]; CYC1 (BioGRID) [PMID 27432908]; DDX20 (IntAct/BioGRID) [PMID 28330616]; DDX54 (IntAct/BioGRID) [PMID 27880917]; DIPK2A (BioGRID) [PMID 27432908].
TPTE interacts with DNAJB1 (BioGRID) [PMID 28675297]; DOP1B (IntAct/BioGRID) [PMID 28330616]; DSG2 (BioGRID) [PMID 28675297]; EMC1 (IntAct/BioGRID) [PMID 27880917]; EMC3 (IntAct/BioGRID) [PMID 27880917]; EMD (IntAct/BioGRID) [PMID 27880917, 28330616]; ENAH (IntAct/BioGRID) [PMID 27880917]; EPHA1 (IntAct/BioGRID) [PMID 28065597]; EPHA2 (IntAct/BioGRID) [PMID 28065597]; EPHA3 (IntAct/BioGRID) [PMID 28065597]; ERBB3 (IntAct/BioGRID) [PMID 28065597]; ERLIN2 (BioGRID) [PMID 28675297]; FANCD2 (IntAct/BioGRID) [PMID 27432908, 27880917, 28330616]; FANCI (IntAct/BioGRID) [PMID 28330616]; FAR1 (IntAct/BioGRID) [PMID 28330616]; GCN1 (IntAct/BioGRID) [PMID 27880917, 28330616, 28675297]; GEMIN4 (IntAct/BioGRID) [PMID 28330616]; GRAMD1A (BioGRID) [PMID 28675297]; HACD3 (IntAct/BioGRID) [PMID 28330616]; HADHA (IntAct/BioGRID) [PMID 28330616]; HADHB (IntAct/BioGRID) [PMID 28330616]; HEATR3 (BioGRID) [PMID 27432908]; HSD17B12 (IntAct/BioGRID) [PMID 28330616]; ILVBL (IntAct/BioGRID) [PMID 28330616]; IPO4 (BioGRID) [PMID 28675297].
TPTE interacts with IPO7 (IntAct/BioGRID) [PMID 28330616]; IPO8 (IntAct/BioGRID) [PMID 28330616]; KPNB1 (IntAct/BioGRID) [PMID 28330616]; LGR4 (BioGRID) [PMID 24639526]; LPCAT1 (IntAct/BioGRID) [PMID 28330616]; LRPPRC (BioGRID) [PMID 28675297]; MAN1B1 (IntAct/BioGRID) [PMID 28330616]; MEOX2 (BioGRID) [PMID 32296183]; MTDH (BioGRID) [PMID 28675297]; MYBBP1A (IntAct/BioGRID) [PMID 28330616]; NAP1L5 (BioGRID) [PMID 28675297]; NOP56 (IntAct/BioGRID) [PMID 28330616]; NTPCR (IntAct/BioGRID) [PMID 28330616]; NTRK1 (IntAct/BioGRID) [PMID 28065597]; NUP205 (IntAct/BioGRID) [PMID 28330616, 28675297]; NUP93 (IntAct/BioGRID) [PMID 28330616]; OPA1 (IntAct/BioGRID) [PMID 28330616]; OSBPL8 (BioGRID) [PMID 28675297]; PDGFRB (IntAct/BioGRID) [PMID 28065597]; PHB1 (IntAct/BioGRID) [PMID 27432908, 28330616]; PHB2 (IntAct/BioGRID) [PMID 27432908, 28330616]; PHKA1 (BioGRID) [PMID 28675297]; PIH1D1 (BioGRID) [PMID 27432908]; PIP5K1C (IntAct) [PMID 35044719]; PPP5C (BioGRID) [PMID 27432908].
TPTE interacts with PRKDC (IntAct/BioGRID) [PMID 28330616]; PSMD12 (BioGRID) [PMID 28675297]; PTK7 (IntAct/BioGRID) [PMID 28065597]; PTPN1 (BioGRID) [PMID 28675297]; PTPRF (IntAct/BioGRID) [PMID 28330616]; QPCTL (BioGRID) [PMID 27432908]; RETREG3 (BioGRID) [PMID 27432908]; RHOT2 (IntAct/BioGRID) [PMID 28330616]; ROR2 (IntAct/BioGRID) [PMID 28065597]; RPAP3 (BioGRID) [PMID 27432908]; RPN1 (IntAct/BioGRID) [PMID 28330616]; RRP12 (IntAct/BioGRID) [PMID 28330616]; SCYL3 (IntAct/BioGRID) [PMID 27880917]; SEC61A1 (IntAct/BioGRID) [PMID 28330616]; SEC63 (BioGRID) [PMID 27432908, 28675297]; SGPL1 (BioGRID) [PMID 27432908]; SLC16A8 (BioGRID) [PMID 28675297]; SLC38A1 (IntAct/BioGRID) [PMID 27880917]; SLC39A7 (IntAct/BioGRID) [PMID 28330616]; SMN1 (IntAct/BioGRID) [PMID 28330616]; SMN2 (IntAct/BioGRID) [PMID 28330616]; SPAG9 (IntAct/BioGRID) [PMID 27880917]; SRPRA (IntAct/BioGRID) [PMID 27880917]; STAM (IntAct/BioGRID) [PMID 27880917]; STAM2 (IntAct/BioGRID) [PMID 27880917].
TPTE interacts with STIP1 (BioGRID) [PMID 27432908]; STX18 (BioGRID) [PMID 27432908]; SURF4 (IntAct/BioGRID) [PMID 28330616]; TBL2 (BioGRID) [PMID 28675297]; TFRC (IntAct/BioGRID) [PMID 28330616]; THEM6 (IntAct/BioGRID) [PMID 28330616]; TLN1 (IntAct/BioGRID) [PMID 35044719]; TMED1 (BioGRID) [PMID 27432908]; TOR1AIP2 (IntAct/BioGRID) [PMID 27880917]; TPTE2 (BioGRID) [PMID 27432908, 28675297]; TRABD (IntAct/BioGRID) [PMID 28330616]; TRAM1 (BioGRID) [PMID 27432908]; TRMT10C (IntAct/BioGRID) [PMID 27880917]; TUBB3 (IntAct/BioGRID) [PMID 21988832]; UBAC2 (BioGRID) [PMID 28675297]; UBE3C (BioGRID) [PMID 28675297]; UBR4 (IntAct/BioGRID) [PMID 28330616]; UBXN4 (IntAct/BioGRID) [PMID 27880917]; UNC45A (BioGRID) [PMID 28675297]; URI1 (BioGRID) [PMID 28675297]; UXT (BioGRID) [PMID 27432908]; VAPB (IntAct/BioGRID) [PMID 27880917]; VCP (BioGRID) [PMID 28675297]; VCPKMT (BioGRID) [PMID 27432908]; VDAC3 (BioGRID) [PMID 27432908].
TPTE interacts with VEZT (IntAct/BioGRID) [PMID 27880917]; WDR6 (IntAct/BioGRID) [PMID 28330616]; WFS1 (BioGRID) [PMID 27432908]; XPO1 (IntAct/BioGRID) [PMID 28330616]; XPOT (IntAct/BioGRID) [PMID 28330616, 28675297].